# negative regulation of defense response

Organism: Homo sapiens
Source: Harmonizome dataset GO Biological Process Annotations 2015
Set type: biological process

Any process that stops, prevents, or reduces the frequency, rate or extent of a defense response. (Gene Ontology, GO_0031348)

Genes (120):
- SIRT2 (sirtuin 2)
- APCS (amyloid P component, serum)
- NLRP3 (NLR family pyrin domain containing 3)
- NDFIP1 (Nedd4 family interacting protein 1)
- RORA (RAR related orphan receptor A)
- SERPINB4 (serpin family B member 4)
- NT5E (5'-nucleotidase ecto)
- NR1H3 (nuclear receptor subfamily 1 group H member 3)
- TNFAIP3 (TNF alpha induced protein 3)
- PTPN2 (protein tyrosine phosphatase non-receptor type 2)
- PPM1B (protein phosphatase, Mg2+/Mn2+ dependent 1B)
- GPX1 (glutathione peroxidase 1)
- SELENOS (selenoprotein S)
- CHID1 (chitinase domain containing 1)
- TIPE2 (TNF alpha induced protein 8 like 2)
- MMP26 (matrix metallopeptidase 26)
- NLRC5 (NLR family CARD domain containing 5)
- HTRA1 (HtrA serine peptidase 1)
- IL10 (interleukin 10)
- KLF4 (KLF transcription factor 4)
- FOXF1 (forkhead box F1)
- A2M (alpha-2-macroglobulin)
- IRAK3 (interleukin 1 receptor associated kinase 3)
- ACOD1 (aconitate decarboxylase 1)
- MAPK7 (mitogen-activated protein kinase 7)
- TEK (TEK receptor tyrosine kinase)
- RABGEF1 (RAB guanine nucleotide exchange factor 1)
- MICA (MHC class I polypeptide-related sequence A)
- ADIPOQ (adiponectin, C1Q and collagen domain containing)
- NFKB1 (nuclear factor kappa B subunit 1)
- ACP5 (acid phosphatase 5, tartrate resistant)
- GPER1 (G protein-coupled estrogen receptor 1)
- APOA1 (apolipoprotein A1)
- ADORA1 (adenosine A1 receptor)
- CR1 (complement C3b/C4b receptor 1 (Knops blood group))
- SERPINC1 (serpin family C member 1)
- DHX58 (DExH-box helicase 58)
- ISL1 (ISL LIM homeobox 1)
- PSMB4 (proteasome 20S subunit beta 4)
- CALCRL (calcitonin receptor like receptor)
- MVK (mevalonate kinase)
- TRIM38 (tripartite motif containing 38)
- NOD2 (nucleotide binding oligomerization domain containing 2)
- C1QBP (complement C1q binding protein)
- C1QTNF12 (C1q and TNF related 12)
- ABR (ABR activator of RhoGEF and GTPase)
- GHSR (growth hormone secretagogue receptor)
- HLA-E (major histocompatibility complex, class I, E)
- TNFAIP6 (TNF alpha induced protein 6)
- DUSP10 (dual specificity phosphatase 10)
- TARBP2 (TARBP2 subunit of RISC loading complex)
- MICB (MHC class I polypeptide-related sequence B)
- ARRB2 (arrestin beta 2)
- TRAFD1 (TRAF-type zinc finger domain containing 1)
- FOXP3 (forkhead box P3)
- BCR (BCR activator of RhoGEF and GTPase)
- SERPINF1 (serpin family F member 1)
- FEM1A (fem-1 homolog A)
- EIF2AK2 (eukaryotic translation initiation factor 2 alpha kinase 2)
- SOCS3 (suppressor of cytokine signaling 3)
- ZFP36 (ZFP36 zinc finger CCCH-type)
- NLRX1 (NLR family member X1)
- APOD (apolipoprotein D)
- PCBP2 (poly(rC) binding protein 2)
- IFIT1 (interferon induced protein with tetratricopeptide repeats 1)
- FFAR4 (free fatty acid receptor 4)
- PTGER4 (prostaglandin E receptor 4)
- IL22RA2 (interleukin 22 receptor subunit alpha 2)
- METRNL (meteorin like, glial cell differentiation regulator)
- MEFV (MEFV innate immunity regulator, pyrin)
- SHARPIN (SHANK associated RH domain interactor)
- PTGIS (prostaglandin I2 synthase)
- RPS19 (ribosomal protein S19)
- TYRO3 (TYRO3 protein tyrosine kinase)
- CD276 (CD276 molecule)
- OTULIN (OTU deubiquitinase with linear linkage specificity)
- UACA (uveal autoantigen with coiled-coil domains and ankyrin repeats)
- TNFRSF1A (TNF receptor superfamily member 1A)
- IL12B (interleukin 12B)
- TNFRSF1B (TNF receptor superfamily member 1B)
- IL2RA (interleukin 2 receptor subunit alpha)
- NR1H2 (nuclear receptor subfamily 1 group H member 2)
- GBA1 (glucosylceramidase beta 1)
- IFI16 (interferon gamma inducible protein 16)
- SMAD3 (SMAD family member 3)
- IFT54 (intraflagellar transport 54)
- ELANE (elastase, neutrophil expressed)
- PPARG (peroxisome proliferator activated receptor gamma)
- NLRP12 (NLR family pyrin domain containing 12)
- KRT1 (keratin 1)
- APOE (apolipoprotein E)
- ADCYAP1 (adenylate cyclase activating polypeptide 1)
- CACTIN (cactin, spliceosome C complex subunit)
- PGLYRP1 (peptidoglycan recognition protein 1)
- ITCH (itchy E3 ubiquitin protein ligase)
- ADAR (adenosine deaminase RNA specific)
- ASH1L (ASH1 like histone lysine methyltransferase)
- IER3 (immediate early response 3)
- MUL1 (mitochondrial E3 ubiquitin protein ligase 1)
- GSTP1 (glutathione S-transferase pi 1)
- SAA1 (serum amyloid A1)
- PBK (PDZ binding kinase)
- TSPAN6 (tetraspanin 6)
- IL2 (interleukin 2)
- INS (insulin)
- PPARD (peroxisome proliferator activated receptor delta)
- LILRB1 (leukocyte immunoglobulin like receptor B1)
- TFF2 (trefoil factor 2)
- IL4 (interleukin 4)
- CNR2 (cannabinoid receptor 2)
- GHRL (ghrelin and obestatin prepropeptide)
- IL20RB (interleukin 20 receptor subunit beta)
- C1QTNF3 (C1q and TNF related 3)
- IRF3 (interferon regulatory factor 3)
- GATA3 (GATA binding protein 3)
- PRKCD (protein kinase C delta)
- SERPINB9 (serpin family B member 9)
- GPX2 (glutathione peroxidase 2)
- SERPING1 (serpin family G member 1)
- ADA (adenosine deaminase)

Link: http://amigo.geneontology.org/amigo/term/GO:0031348
